# cementum mineralization

Organism: Mus musculus
Source: Gene Ontology annotations
Aspect: biological process
Evidence codes: IDA direct assay; IEA electronic annotation; IGI genetic interaction; IMP mutant phenotype; ISO sequence orthology

The process in which calcium salts, mainly carbonated hydroxyapatite, are deposited into the initial acellular cementum.

Genes annotated directly (7):
- Sp7 (Sp7 transcription factor 7): involved in, IDA PMID:31059863; IGI with Wls PMID:31059863; IGI with Enpp1 PMID:31059863; IMP PMID:31059863
- Alpl (alkaline phosphatase, liver/bone/kidney): involved in, IEA
- Enpp1 (ectonucleotide pyrophosphatase/phosphodiesterase 1): involved in, IDA PMID:31059863; IGI with Wls PMID:31059863; IGI with Sp7 PMID:31059863; IMP PMID:31059863
- Fgfr1 (fibroblast growth factor receptor 1): involved in, IDA PMID:31059863; IMP PMID:31059863
- Ank (progressive ankylosis): involved in, IDA PMID:31059863; IMP PMID:31059863
- Hacd1 (3-hydroxyacyl-CoA dehydratase 1): involved in, ISO
- Wls (wntless WNT ligand secretion mediator): involved in, IGI with Sp7 PMID:31059863; IGI with Enpp1 PMID:31059863

Identifier: GO:0071529
Parent terms: is a tooth mineralization
